Gene list: PMC5558948-pone.0183118.s003.xls-down-GeneSymbol
Species: Homo sapiens
Database: Enrichr library Rummagene signatures
Study: PMC5558948
Set type: gene sets mined from supplementary tables of open-access papers
Resource: https://rummagene.com/

Labelled down (513):
ABCA3, ABCA5, ABCF3, ACSM4, ADGRA2, ADSL, AFF3, AGL, AGPAT5, AIDA, AK1, ALDOA, ALKBH4, AMFR, AMN1, AMPD1, ANK1, ANKRD1, ANO8, AP1S3, APCDD1, APOLD1, ARF5, ARHGAP18, ARHGAP20,
ARHGAP28, ARID3B, ARL11, ASB13, ASB4, ASPA, ATL2, ATP1A2, ATP2A1, ATP2B4, ATP6V0D2, ATP6V0E2, ATP8A1, ATP8B3, B3GNT7, BCAT1, BEND3, BEND5, BPGM, BPNT2, BTF3L4, C1QTNF12, CACNA1D, CACNG1, CALHM1,
CALM1, CAMK1, CAMKK1, CAPN1, CAPN3, CAPZA2, CARD10, CBFA2T2, CBLN4, CCDC124, CCDC134, CCDC141, CCDC17, CCDC3, CCDC47, CCDC6, CCM2, CD38, CDA, CDC37L1, CDH8, CEL, CELF1, CELF2, CEP44,
CERS1, CHST9, CIZ1, CKM, CKMT1A, CKMT1B, CLDN20, CLRN1, CLSTN2, CLTC, CMAS, CMTM4, CNOT9, CNTFR, COL1A1, COL3A1, COL9A2, COPS7B, CPM, CRHR1, CRISPLD2, CTIF, CTPS1, CTRL, CTTN,
CUL2, CUX2, CXADR, CYP17A1, CYP21A1P, CYP21A2, CYP27A1, DCTN5, DCUN1D4, DCUN1D5, DDRGK1, DDX17, DGCR2, DIPK1A, DKK2, DNAH3, DNAJC1, DNER, DOK1, DPEP1, DPH5, DYNLT2, E2F7, EAF2, EDN2,
EEF2K, ENO3, ENPP6, ENTPD2, EPHA1, EPN2, ERGIC1, ERGIC2, ERLIN1, ETS2, EVA1A, EXTL2, EYA4, FAAH, FABP6, FAM168A, FAM20A, FASN, FAT3, FBF1, FBP1, FBP2, FBXO9, FERD3L, FGF13,
FGF14, FGF16, FGF23, FGF6, FGF7, FGFR4, FLOT2, FOXA2, FOXD3, FRY, FSCN2, GAA, GABPB1, GABRA2, GABRD, GAL3ST2, GAMT, GAPDH, GASK1A, GATM, GCH1, GDAP1, GDPD1, GET1, GFOD2,
GIMD1, GKAP1, GLS, GM2A, GMEB2, GPC4, GPD2, GPM6A, GPR160, GPR39, GREM1, GRHPR, GRM4, GTF3C6, GUCA1A, GUCA1ANB-GUCA1A, HAPLN2, HEPACAM2, HIPK2, HK2, HMGXB3, HOXA1, HOXB2, HOXB9, HOXD11,
HPGDS, HS3ST5, HS6ST2, HSD3B1, HSD3B2, HSF2BP, HSF4, IKBIP, IL17RD, ILKAP, INSIG1, ITFG1, ITFG2, ITGB1BP2, ITGB5, ITGBL1, JPH1, JPH2, JPH3, KATNA1, KCNA5, KCNQ1, KCNS1, KDELR3, KDM3A,
KIF26A, KIF3C, KLF10, KLHDC4, KLHDC8B, KLHL25, KLHL29, KLHL30, KMT5A, KPNA2, L3MBTL4, LAMA3, LARGE2, LAT2, LDHA, LGALSL, LINC02210-CRHR1, LINGO1, LITAF, LRCH1, LRRC31, MAF, MAFA, MALT1, MAP3K14,
MAP3K4, MAP7, MARCO, MAST3, MBNL2, MCM10, MDM4, ME1, MED16, METTL18, METTL21C, METTL6, MNT, MOCS1, MOGAT1, MPPED1, MSL1, MTCL1, MTHFD2, MTUS2, MVD, MYBPC2, MYBPH, MYH9, MYL1,
MYL11, MYL4, MYOCD, MYOM2, MYORG, MYOZ1, MYOZ3, N4BP3, NAV3, NDFIP2, NECTIN3, NEFL, NETO2, NEUROD6, NFATC2, NGB, NPHP4, NTMT2, NUDT1, ONECUT3, OPN1LW, OPN1MW, OPN1MW2, OPN1MW3, ORC3,
OSBP2, OSGEPL1, OTOR, OTUD3, P3H2, P4HA3, PALD1, PALLD, PAPSS1, PARD3, PC, PDLIM5, PDZRN3, PEMT, PFKM, PGAM1, PGAM4, PGK1, PGM1, PGM2L1, PGR, PHKA1, PHKA2, PHKB, PHKG1,
PHOX2B, PHTF2, PICK1, PIGL, PIK3R1, PKHD1, PKIA, PKM, PLPP7, POC1B, POLL, PON2, POPDC2, PPL, PPM1J, PPP1R1B, PPP1R3D, PPP1R7, PPP3CA, PPP3R1, PRDM11, PRKAB1, PRKAG3, PRPS1, PRRX1,
PRSS35, PVALB, PYGO1, RAB3IL1, RAD9A, RAMP1, RARRES2, RASAL1, REEP1, RFK, RFX7, RGR, RGS9BP, RMDN3, RNF150, RNF170, RNF41, ROR1, ROR2, RPIA, RPS27L, RUNX2, RYR1, SAG, SAMD15,
SANBR, SARAF, SATB1, SCG2, SCN1A, SEC14L5, SELENOS, SEMA3A, SERPINA9, SETD7, SFN, SFRP1, SH3BGR, SH3BP5, SH3PXD2B, SHF, SIAH1, SIDT2, SIK1, SIX2, SIX6, SLC12A9, SLC13A4, SLC15A4, SLC16A8,
SLC22A16, SLC25A25, SLC2A12, SLC2A14, SLC2A3, SLC35B2, SLC35F3, SLC37A2, SLC38A4, SLC41A1, SLC41A3, SLC47A1, SLC47A2, SLC5A10, SLC6A9, SLC7A2, SLC7A5, SLC8A3, SLC9A9, SMARCE1, SMOC1, SMTNL2, SNAP25, SNRPB2, SNX10,
SNX17, SNX30, SOBP, SOX6, SPIRE1, SPOCK3, SPON2, SPRYD7, SRBD1, SRD5A2, SREBF1, SRGAP1, SS18L1, SS18L2, ST6GALNAC4, ST8SIA2, STAG3, STAM, STBD1, STEAP1, STEAP1B, STK32B, STX1B, STXBP1, STYK1,
SULF1, SUSD2, SYNGR1, TADA3, TAPT1, TATDN1, TBCEL, TBKBP1, TBX18, TBX19, TECPR1, TENT5C, THBS2, TMED8, TMEM117, TMEM141, TMEM169, TMEM255B, TMEM33, TMEM38A, TMEM62, TMOD4, TMPO, TMPRSS9, TNFRSF13B,
TNFRSF8, TNNI2, TNNT3, TOM1, TOMM6, TPI1, TPM1, TPP2, TPRKB, TRAF5, TRH, TRMT11, TSPAN7, TTC39A, TTC7A, TTLL4, TUSC3, TWIST2, TYR, UBE2E2, UBE2Q2, UNC5C, USF2, VILL, VIM,
VPS37C, VSNL1, VWC2, WDTC1, WNT5B, WNT9A, WWP1, XPA, XPR1, ZC3H15, ZFAND3, ZIC4, ZMAT5
